Organism: Caenorhabditis elegans
Source: Alliance of Genome Resources disease annotations
Evidence codes: IEA electronic annotation

Associated genes (1):
- elp-1 (Echinoderm microtubule-associated protein-like elp-1;HELP domain-containing protein): implicated via orthology, IEA based on Eml1 (Mmu)

Further genes annotated to more specific terms (193):
aars-2, act-1, act-2, act-4, act-5, adr-2, agef-1, alx-1, ape-1, arf-1, asns-1, asns-2, aspm-1, atl-1, B0024.11, ben-1, bgnt-1.1, bgnt-1.2, bgnt-1.3, bgnt-1.4, bgnt-1.5, bgnt-1.6, bgnt-1.7, bgnt-1.8, bmk-1,
bub-1, C09D4.1, C35D10.10, cars-1, cdk-4, cdk-5, cdka-1, ceh-32, citk-2, cka-1, cka-2, ckb-1, ckb-2, ckb-3, ckb-4, com-1, copb-1, copb-2, cyk-1, cyn-12, dgn-1, dgn-2, dhc-1, dna-2, dnsn-1,
dohh-1, dph-1, dpy-28, dtmk-1, dyci-1, E03H4.8, eat-6, eco-1, efn-4, eftu-2, eif-2gamma, emb-9, exoc-7, exos-1, F21D5.5, F26H9.5, F28C6.8, F32D8.14, F47G4.4, F47G4.5, F49D11.10, F52C12.6, F59A2.5, famk-1, fln-1,
glt-4, gon-4, hcp-6, him-6, hmg-1.2, hog-1, hpo-12, hsd-1, ifa-1, ifa-3, ifb-2, ifc-1, ifd-1, iff-1, kin-19, kin-20, lam-1, lem-4, let-2, let-711, lge-1, lin-2, lis-1, lmn-1, manf-1,
maph-1.1, maph-1.2, mdf-1, mdf-2, mdt-17, mec-12, mec-7, met-1, mig-14, mks-5, mtrr-1, mua-6, nars-1, nhx-5, npp-15, npp-5, nud-1, nud-2, oxi-1, pbs-6, pch-2, pgap-1, phdh-1, pign-1, ptc-1,
ptc-3, R05D11.9, R05G6.4, R10H10.7, rab-18, rad-50, rbg-1, rbg-2, ref-2, rha-2, rpl-10L, sars-1, scc-3, shk-1, smc-5, snpn-1, sorf-2, spop-1, syf-3, T07A5.1, T07D3.4, tag-335, tba-1, tba-2, tba-4,
tba-5, tba-6, tba-7, tba-8, tba-9, tbb-1, tbb-2, tbb-4, tbc-20, tftc-3, tra-1, trmt-10A, trpp-10, tut-2, ufd-3, uig-1, unc-62, unc-82, vab-10, vps-13A, W02B3.4, W02B3.7, W03F8.4, W04A8.1, W09G3.8,
wars-1, wdfy-3, wdr-4, wdr-62, wrt-1, wrt-4, wrt-6, wrt-7, wrt-8, Y22D7AL.11, Y48C3A.18, Y71H2AM.1, Y92H12A.2, zag-1, ZC434.4, ZK1248.11, ztf-14, zyg-8

Disease: congenital nervous system abnormality
Identifier: DOID:2490
Synonyms: congenital neurologic anomaly
Parent terms: is a physical disorder; is a nervous system disease
Child terms with annotated genes: lissencephaly (44); periventricular nodular heterotopia (6); anencephaly (5); neurodevelopmental disorder with structural brain abnormalities and craniofacial abnormalities (1); progressive microcephaly with simplified gyral pattern and cerebellar hypoplasia (1); subcortical band heterotopia (3); tubulinopathy (8); microcephaly (129); holoprosencephaly (19)
